# Neuroendocrine Cells

Organism: Mus musculus
Source: miEAA, miRWalk Organs mature

microRNAs (1):
mmu-miR-17-5p
